HP_DYSKINESIA
Homo sapiens, MSigDB 2026.2.Hs, Human Phenotype Ontology

Dyskinesia. A movement disorder which consists of effects including diminished voluntary movements and the presence of involuntary movements. [https://orcid.org/0009-0006-4530-3154]

Exact source: HP:0100660

Members (223):
MAU2, SYT1, MT-ND3, STX16, ACAT1, SQSTM1, TRAK1, SCN1A, VPS13A, IARS2, EXOSC5, SLC13A5, RRP12, SLC25A22, VPS35, CUX2, KNSTRN, HTRA2, XK, JAM2, CDK19, PPP3CA, POLD1, SLC25A10, SIK1,
AGA, MDGA2, BCAS3, DHDDS, KCNN2, GNAO1, DNAJC13, RNU2-2, GABRB2, PODXL, FZR1, PRKRA, CHEK2, RAB39B, PANK2, CAMK2B, TRIM8, KCNJ10, CMPK2, NECAP1, GBA1, MYORG, UBA5, AARS1, SCN3A,
MT-TV, MRM2, PIGP, MECR, ATP6V1A, VPS13C, CACNA1A, SLC2A1, PLP1, MUTYH, UCHL1, SLC30A9, SLC32A1, NDUFS8, CLTC, KCNA1, CYP27A1, WIPI2, SCN2A, ITPR1, EEF1A2, LGI1, ATP1A3, SLC46A1, NDUFA13,
NTRK2, DNM1, PURA, DPYS, FGF14, MRE11, MT-ATP6, PNKP, ARX, PIK3CA, SLC35A1, NAA60, NPAT, GABRB3, UNC80, FASTKD2, YIF1B, CACNA1E, ADCY5, CASK, MT-TK, TSEN2, EIF4G1, GRIN1, ATP1A2,
DDX3X, TGFBR2, FTL, KCNH5, SEMA4A, DNAJC19, PIK3CD, SLC1A2, CNKSR2, LRRK2, MT-TW, MT-ND4, BMPR1A, BORCS8, PDGFB, CELF2, KCNB1, MT-ND6, MT-ND2, DAND5, IREB2, MT-ND5, MLH1, PACS2, KCNA2,
XPR1, UNC13A, DEPDC5, SZT2, GRM7, MDH2, MICU1, PMS1, NMNAT1, TSEN54, COX11, NEUROD2, PLA2G6, SYNJ1, RHOBTB2, MT-ND1, POLE, COQ2, CDKL5, ATM, PDE10A, NUS1, ATG7, SLC39A14, SLC16A2,
PNPT1, PRRT2, CYFIP2, SCN1B, CACNA1B, DNAJC6, RPS20, HCN1, B4GALNT1, SLC6A3, ATP13A2, PINK1, CHMP2B, TMEM63B, CACNA2D1, MSH2, GABRG2, SUOX, LSM7, PMS2, CHKA, PRKN, MSH6, MT-TL1, YWHAG,
GIGYF2, SLC38A3, DALRD3, DDC, EPG5, PIGQ, PARS2, FBXO28, BRCA2, EPCAM, GABRA2, FOXG1, GABBR2, PGAP1, PNKD, SIL1, GRIN2D, KRAS, LRPPRC, SCN8A, TMEM43, GNAS, FGF12, DEAF1, ACTL6B,
ATXN10, POLR3K, C9orf72, UFSP2, SLC18A2, PI4K2A, PDGFRB, GRIN2B, SLC20A2, STXBP1, WARS2, RAB32, AP3B2, SNCA, ATXN7, GABRA5, DMXL2, HECW2, KCNC2, GBA2, PARK7, NDUFS4, SYNGAP1
